Organism: Caenorhabditis elegans
Source: Alliance of Genome Resources disease annotations
Evidence codes: IEA electronic annotation

Associated genes (1):
- ZK1248.11 (E3 SUMO-protein ligase NSE2): implicated via orthology, IEA based on NSMCE2 (Hsa)

Disease: Seckel syndrome 10
A Seckel syndrome that has material basis in compound heterozygous mutation in the NSMCE2 gene on chromosome 8q24.
Identifier: DOID:0070008
Synonyms: NSMCE2-RELATED CONDITION; SCKL10
Parent terms: is a Seckel syndrome
